Set: Hyperinsulinism
Species: Homo sapiens
Database: Harmonizome dataset DISEASES Text-mining Gene-Disease Association Evidence Scores 2025
Set type: disease
Association: gene-disease associations from automated text-mining of biomedical literature
Measurement: association by text-mining

Genes (1394):
INS, LEP, INSR, ADIPOQ, IGF1, GCG, IRS1, SLC2A4, SHBG, ABCC8, AKT1, KCNJ11, IRS2, LEPR, PPARG, SREBF1, IL6, GCK, RETN, PPARA, RETNLB, IGFBP1, IDE, MTOR, SLC2A2,
GHRL, TNF, POMC, LPL, MC4R, REN, IGF1R, PPARGC1A, FOXO1, NPY, SERPINE1, GLP1R, APOB, AGRP, MLXIPL, IL1B, SST, G6PC2, UCP1, AGT, G6PC3, PIK3CG, PIK3CB, PIK3CD, IGF2,
PIK3CA, FGF21, PIK3C3, CRP, LIPE, UCP2, DPP4, SLC5A2, ALB, GIP, CD36, IAPP, GPT, CCL2, TBC1D4, SCARB1, SIRT1, RPS6KB1, SCARB2, IGFBP3, PPY, NOS3, EDN1, ADIPOR1, AKT2,
PYY, PRL, FASN, ADIPOR2, APOE, ACTB, MGAM, SI, HNF1A, AMH, NAMPT, GNRH1, CYP19A1, PCK1, PNPLA2, PCK2, TGFB1, PTPN1, FABP4, SCD, LDLR, GSK3B, TLR4, ACE, JUN,
GAPDH, ESR1, PXDN, PXDNL, SREBF2, SOCS3, STAT3, SLC2A1, GPX3, APOA1, IL10, GPX5, HADH, GPX2, GPX7, GPX6, GPX8, PPARD, PLIN1, MAPK3, CSH1, ADRB3, HMGCR, CYP17A1, PNPLA3,
ACOX1, CPT1A, SLC16A1, CSH2, APLN, VCAM1, IL1A, NR1H4, GLUD1, IKBKB, UCP3, ACACA, IGFBP2, STK11, LIPC, RBP4, XPR1, ALMS1, STAP2, PRKACB, NFKB1, GHR, PRKACA, PDX1, PRKACG,
FFAR1, KCNA3, HNF4A, KHK, SLC5A1, SLC2A3, MAPK8, DGAT2, FNDC5, PTEN, MTTP, CREB1, TP53, ICAM1, FOXA2, GCGR, APOC3, HIF1A, PLG, MC3R, DGAT1, TCF7L2, IFNG, PYGL, ACLY,
APP, ITLN1, XDH, SLC2A5, GCKR, PYGB, CARTPT, IL18, RPS6KB2, PYGM, KISS1, BDNF, ABCA1, PDK4, GH1, PKM, RARRES2, BGLAP, CASP3, KCNJ8, H6PD, GHRH, PC, DNAH8, NEUROD1,
CRH, FOXO3, SELE, ACOX3, CXCL8, TM6SF2, AKR1B1, NPPA, SERPINA12, AGPAT2, CYP7A1, NOX4, BCL2, AGTR1, XBP1, JAK2, HMOX1, PTGS2, CTNNB1, ERN1, CETP, RPTOR, FTO, CCK, NEUROG3,
FFAR4, SHC1, AHSG, SIRT3, ESR2, AMY2A, TSC2, CAV1, ATF6, HSPA5, SLC30A8, SRC, CFD, NKX6-1, CCN2, SLC2A12, GOT2, ANGPTL8, MSTN, HSD11B1, GPT2, CRTC2, GIPR, PPARGC1B, NR3C1,
GHSR, PRDM16, TXNIP, G6PD, NFE2L2, FOS, CIDEA, AR, SLC2A8, EGF, BSCL2, MMP9, PRKCZ, IL4, KCNQ1, GPBAR1, PAX4, FFAR2, CYCS, IGF2R, ANGPTL4, SLC27A1, ELOVL6, DENND1A, CYP11A1,
CS, MEN1, CDKAL1, CYBB, TFAM, CEBPA, TRH, SIM1, RICTOR, APPL1, CD68, MYH14, AGER, GPAM, CD4, MTNR1B, SGK1, HSD11B2, PER2, CD8A, PTH, RHEB, LHCGR, GH2, CCND1,
CAVIN1, HCRT, PNLIP, LPIN1, CPT1B, CRY1, PLIN2, CDKN1C, MYC, TLR2, CCR2, FSHR, NR1H3, ACACB, KLB, NKX6-2, SH2B1, ACADM, MBOAT7, GSK3A, NLRP3, ADRB2, AMY2B, PGM1, ITGAX,
BACE1, IL17A, GSR, PMCH, AMY1B, PCSK9, SOD2, FN1, GAST, CASP1, DDIT3, CISH, APLNR, TXN, ABHD5, CAPN10, SLC2A9, ATG7, GK, SLC9A3, EGFR, SCLY, CIDEC, KNG1, INSIG2,
CPT2, PCSK1, NFKBIA, FGF10, ERBB2, LOX, PLAT, PIK3R1, MFN2, EIF2AK3, FGF18, FGF9, FGF7, INSIG1, HMGCS2, EIF4EBP1, FGF4, FGF17, FGF16, FGF5, FGF8, HSD3B1, STAR, NR1D1, FGF6,
FGF22, FFAR3, FGF20, SIRT4, CYP2E1, CPT1C, PON1, FGF3, IRS4, CACNA1D, SLC22A12, CALM3, ACE2, ACADL, GRB2, NR3C2, GK2, BECN1, NRF1, LCN2, BAX, AKT1S1, PGR, ULK1, SPP1,
TH, SCT, ANGPTL3, TIMP1, DIO2, TBC1D1, CALML3, CALML6, LPA, IL2, ENHO, ITGAM, CALML4, CALML5, NR0B2, PDE3B, WFS1, GYS2, CCL5, NOX1, AWAT1, FADS1, GFPT1, NTRK1, SLC27A2,
MAFA, CKM, IL13, PDPK1, GLIS3, EIF2AK2, NR1I2, SELP, VWF, SLC27A4, EPO, HHEX, AKT3, CAMKK2, ARG1, APOA5, RPS6, F3, CLOCK, CKB, GPER1, CKMT1B, FGF2, KEAP1, ATF4,
GRB10, MMP2, NR5A1, HPRT1, SLC27A5, CMKLR1, NCF1, PLEK, CKMT2, ABCG1, CRY2, APOC2, DUOX1, SMAD3, SLC30A10, SCAP, PLEK2, MMEL1, FGF19, GAL, MGLL, GPR119, MRC1, NPPB, HK2,
GFPT2, LDHA, NUCB2, CCKAR, NGF, FST, HK1, FOXO6, HP, TRMT10A, OXT, NNT, COL1A1, PSEN1, MAP3K5, PFKFB3, MLYCD, GRK2, NKX2-2, CNR1, HGF, MYD88, OCLN, CYBA, VAMP2,
ATG5, APOA2, KLF11, DNM1L, OGA, RHOA, SSTR5, PFKM, PRKCA, SCGB1D4, PECAM1, HNF1B, H3-5, EGR1, HBA1, CHGA, KRAS, CPE, H3-3B, FOXO4, SIRT6, KLF15, H3-4, SELENOP, PLTP,
H3C12, DUOX2, HBA2, H3C13, HMGCS1, CDKN2A, NRG4, PTPRC, AASDH, RAPGEF4, ACSL1, NCOR1, SIRT2, STAT5B, ABCG5, HDAC9, SMAD2, TAS1R2, PMM2, CCL3, CDK5, TAS1R3, TNFRSF11B, TBP, LMNA,
NPC1L1, MPO, SORD, PRKCB, CEBPB, NOS2, FGF23, IP6K1, PKLR, PRKAB1, PRKCE, HSD17B13, IGFBP5, DYNC1I2, LGALS3, EHHADH, CXCL1, HSP90AB1, NTS, DRD2, PIK3R2, SPTLC1, LCAT, HSP90AA1, NOS1,
MTHFR, HADHB, KCNJ1, PCSK2, MAP2K1, RFX6, TNFSF11, HAMP, SLC25A19, PDK2, PCNA, PPP1R3B, FBXO32, UCN3, ATM, F7, PPIA, GDF15, FABP1, VLDLR, DLK1, MFN1, AHR, SOD1, OMA1,
SELENOS, PINK1, SYP, MYF5, ATG12, NPY2R, MAPT, KL, MAPK1, FADS2, AVP, CDKN1A, KDM6A, TJP1, EIF4E, VIP, KRT18, RASA1, ACHE, MC5R, ACAA2, AMPD2, ALDOB, RYR2, FIS1,
GLB1, KMT2D, CXCL10, RXRA, SPTLC3, MLST8, SPTLC2, GDF9, SOCS1, TNFRSF1A, STAT5A, ENPP1, PTPRN, HCAR2, OGT, FOXP3, FAP, AKR1C3, TFEB, GHRHR, CDH1, LRP2, GYS1, RUNX2, ADCY5,
CDH13, ARRB2, NPHS1, TRPV1, LIPG, BCL2A1, MME, HADHA, HSPA4, NPR3, MCU, VDAC1, IGFBP4, ELN, SSTR2, ELOVL3, LYPLAL1, FBN1, FBP1, TGFA, NTRK2, THADA, TTR, SERPINA7, CASP9,
GRB14, HMGB1, PTPN11, PFKFB2, MOGAT1, HMGCL, KDR, SP1, PAEP, DEPTOR, ACSS2, FBN3, BDH1, APOA4, ARG2, TAC1, DHRS11, SIRT5, SLC22A1, CREB3L3, IL5, PRKG1, KCNJ18, GNAQ, TAC3,
MAPK14, CCND2, FABP3, PAX6, MAPKAP1, SOST, CDC123, CXCL12, STAT1, PIR, BCL2L1, CST3, ATP2A2, CBS, ELOVL5, CACNA1C, SQSTM1, ACO1, PRKAA1, LRP1, ACO2, SLC5A11, DDIT4, PTF1A, PSEN2,
SMAD4, POTEF, ADM, TMEM26, MAP1LC3B, HDAC3, CHUK, RAPGEF3, F2, PPIG, APOM, PRLR, PDYN, CYP3A4, PGF, MC2R, MYOD1, CEACAM1, DNMT1, ACADVL, RPLP0, EDNRA, ESRRA, SLC16A11, TRIB3,
GNRHR, BCHE, MAOA, ECHS1, CDKN1B, KISS1R, BNIP3, ATP4A, KCNJ2, NIT1, FABP5, HSD3B2, MLN, NPY1R, AQP7, NCF2, NPR1, SOS2, PI3, OLR1, CD163, PLIN5, RABIF, IL33, METRNL,
AOPEP, IL22, IGFBP6, AIF1, TFRC, SLC2A14, ATP12A, GATA4, AMPD3, CRAT, CCR5, ABCG8, THRB, SLC2A13, SFRP5, BRCA1, NQO1, CD40LG, KLK3, USF1, MIF, PAPPA, EIF2S3, CCNL2, STX4,
ADGRE1, PTS, WDR13, B2M, MTPN, RPS6KA1, PER3, HSPB3, LIF, AMPD1, TMC4, EIF2S1, COX4I1, C3, CNTF, FURIN, RPL19, IL1R1, CANX, SNAP25, HMGA1, EDNRB, BMP4, ARRB1, IL15,
ADCYAP1, SLC12A1, EP300, CYP27A1, MAPK9, TRIM63, FGF1, HSPA1B, NPAS2, KLF14, GJD2, CLU, MYH6, FGFR4, CEL, IGFALS, SIRT7, ESRRG, DDC, JAZF1, DICER1, GATA6, CCL4, EPAS1, PPM1K,
CP, SIK2, CCL28, NR4A1, IDH2, NR1I3, PDK1, SYTL4, MAFB, BCL2L11, NPY5R, CD44, THBS1, HTR2C, IGF2BP2, AFP, EPHX2, CHAT, PGK1, FGFR1, RELA, CXCR4, MC1R, PRKD2, CDC42,
PDP1, FABP2, TBL1X, CSF2, ME1, MAF, COL1A2, CEBPD, CYP11B2, PPP1R3C, SLC16A3, SLC9A1, HDAC4, SOS1, HSD17B1, GPIHBP1, FSHB, KAT2B, KLK15, CD34, CDK4, PDE5A, DBH, GJA1, ITPR1,
SLC2A6, BLK, ISL1, PTPN2, CAV3, BCAT2, CFTR, ACSS1, CYP1A2, GABARAPL1, ITPR3, ACSL5, MAOB, HBEGF, GPAT3, SOD3, PFKFB1, PHOX2B, PRKD1, ALDH2, DLG4, GAD2, THRSP, CREBBP, WNT1,
SLC4A4, IDH1, MYOG, PLAU, PRKCD, MT1E, ATP6AP2, SLC16A4, PEMT, MFF, A2M, ADRA2A, ANXA5, TPH1, CBL, CYP21A2, GFAP, CX3CL1, YAP1, CASP8, MMP3, CDH5, SOCS2, IL1RN, HDAC1,
ARNT, TRAF6, FLT1, SPHK1, DNTT, SDHB, IL6R, CSF3, DUSP9, TKTL1, WNK4, OXCT1, SYN1, SNCA, ADRB1, MEST, LBP, PFKL, GUSB, IGFBP7, SLC5A3, KCNH2, CD40, NEIL1, PARP1,
SLC6A3, SOX9, GPX4, GGPS1, BRAF, SDHC, DGKB, RYR1, FGF13, PRDX3, VEGFB, HSP90B1, CAMK1D, DNAJC3, SERPINA1, ATG14, CLDN7, CYP8B1, WDFY2, SP6, ROCK1, TKT, DDOST, ADAM17, NAPEPLD,
RHOQ, PRKN, CTSB, DNMT3A, CLDN1, STK39, IFNA1, ARAP1, CTH, FASLG, APOD, VCL, AMHR2, GLUL, ZNF423, THY1, TKTL2, SLC27A3, CYP7B1, HRAS, MDM2, GNMT, KAT2A, HSPA8, BCKDK,
ATG13, RAB10, MLXIP, FDFT1, FMO3, TG, MRAP2, CTRB1, ASIP, SSTR1, TNFRSF1B, RAB5B, NOX5, TPO, BMP7, MPI, FKBP5, MBOAT4, MCHR1, IP6K3, SLC22A5, DDAH2, GPD2, SLC25A20, SERPINA6,
NFE2, SLC39A14, PRKAB2, PRKCQ, CX3CR1, ABCB11, CTSD, PRKD3, MAPK7, KLF4, LRP5, CYP1A1, TIMP2, PRLH, TEK, FAAH, NES, KCNK16, METRN, ATG3, FOXM1, PRKAA2, DOK5, NEGR1, MET,
PGD, ONECUT1, TSC1, CTRB2, NR5A2, HAVCR1, GPR55, SORT1, SP7, FCGR1A, CRHR2, NEIL2, SLC29A4, LEPROT, ATF3, ALOX15, PPIF, ABCG2, PIK3R3, CDK2, NPHS2, AGPAT1, KCNB1, EIF2AK4, ANGPT1,
POU5F1, SHH, TKFC, BHMT, NPC1, TRPM5, PFKFB4, SDHA, SLCO6A1, SCD5, RHO, KIT, CSF1, CERS6, SH2B2, HFE, CD274, CAPN2, LRP6, TCHP, SLC6A4, CYP2C9, BMP15, KCNH6, ADAM10,
LALBA, INS-IGF2, INPPL1, ABHD15, NKRF, PLA2G7, MAGEL2, SESN2, GRP, MAP1A, XCR1, DDAH1, FCGR3B, CDKN3, SLC17A6, SMAD7, ACAT1, SOX2, FBP2, TMEM18, PGP, HMOX2, IL11, HTR2A, MMP7,
ENG, LGALS4, MTCH2, KCTD15, CELF1, IL7, CCL11, KLF5, BMP2, ADAMTS9, ACP5, TRPC5, ANGPT2, SLC12A3, CADM1, GPAT4, GNPDA2, BIRC5, MEF2A, ZMPSTE24, PDGFRB, FCGR3A, SCRIB, NDUFB8, CAMK4,
DNMT3B, TIMP3, SNAI1, STC1, TTN, TRPC6, LAMP2, GCLC, S100B, SMPD1, MMP1, TAT, ALDH1A3, SORL1, ACSL6, NOTCH1, STXBP3, PRR5, ACSL3, STRA6, GPI, LNPEP, CCNA2, DCN, WNT5A,
KCNJ3, WNT10B, ITGB1, SLC60A2, GC, STX1A, RB1CC1, TAS1R1, KLF2, MAPK11, HMGA2, ALDH7A1, FAM3B, APOC1, DBP, STAT6, MAP4K4, SLC38A2, SERPINC1, WNT3A, C2CD4B, DEGS1, GLS2, NANOG, E2F1,
BBS1, TLR9, NCF4, ACSL4, DUSP1, HIF3A, CYP11B1, ELOVL2, SELENOT, CDH17, AXIN1, SLC37A4, PHLPP1, GZMB, RAB5A, COL3A1, GDF2, SPHK2, SLC25A36, HTR2B, GPRC6A, PDP2, MAPK12, ZFP57, NR1H2,
GRIN2B, SRF, FYN, TNFRSF10A, GLS, PLD6, PTK2, GDNF, DMPK, BACE2, PIK3R4, SLC16A13, IRX3, THBD, ANGPTL2, ACVR1C, CXCR2, PPIP5K1, IRAK1, MEF2C, SAA1, FH, PANK1, SMPD2, CROT,
AZGP1, SORCS1, LMNB1, MAPK13, FSTL1, RAF1, GGT1, LTA, TMPRSS2, CALR, ENO2, TGFBR2, FOXA1, COX7A1, DKK1, HDAC2, HSPB1, CASR, SLC2A7, KCNA5, PDGFRA, SEC16B, VEGFC, SLC5A10, GABARAPL2,
CAMK2G, INSRR, AOC3, REL, TRIM72, C2CD4A, IER3IP1, DBI, ENTPD2, SIN3A, CXCL14, PTPRN2, IARS1, MCL1, NFATC1, DOCK7, NFIL3, GLO1, OSM, EZH2, KCNJ5, DROSHA, TREM2, REG3G, ADK,
SLC25A14, PTGS1, PAPPA2, COMT, PLA2G1B, SLC10A2, GLP2R, TERT, SOAT1, HOXA10, SAA2, KCNK3, PPP1R3A, CISD1, IL3, SLC16A9, HCRTR1, MAP1LC3A, TLR5, BMP6, GGTLC3, TSPAN8, SULT2A1, AANAT, PGK2,
TGFBR1, ASAH1, KITLG, AGL, PLAGL1, CD9, MTNR1A, VEGFD, PDHA1, BMP8B, ECE1, ELANE, BNIP3L, PRDX2, TP53INP1, ADCY3, CTSS, RPS6KA3, SLC2A11, STK25, ALPL, STRADA, GPR26, STUB1, MB,
S1PR2, G0S2, SPARC, EEF2, LAP3, RAB8A, ACOT2, CACNA1S, CAP1, ACTA1, FKBP4, BRCA2, CXCL2, NNAT, SNAP23, GRIA1, CRHR1, TSHR, ADA
